en (engrailed)
Drosophila melanogaster, TransmiR v3, ChIP-seq

Level 1: binding at a predicted promoter (37):
- dme-bantam
- dme-let-7
- dme-mir-10
- dme-mir-100
- dme-mir-1001
- dme-mir-10404
- dme-mir-125
- dme-mir-2282
- dme-mir-2283
- dme-mir-2493
- dme-mir-275
- dme-mir-276a
- dme-mir-280
- dme-mir-284
- dme-mir-2a-1
- dme-mir-2a-2
- dme-mir-2b-1
- dme-mir-2b-2
- dme-mir-305
- dme-mir-31b
- dme-mir-4943
- dme-mir-4944
- dme-mir-4946
- dme-mir-4949
- dme-mir-4951
- dme-mir-4957
- dme-mir-4962
- dme-mir-4967
- dme-mir-4978
- dme-mir-8
- dme-mir-9371
- dme-mir-9374
- dme-mir-9384
- dme-mir-967
- dme-mir-987
- dme-mir-997
- dme-mir-9a
